# CDP biosynthetic process

Organism: Aspergillus nidulans FGSC A4
Source: Gene Ontology annotations
Aspect: biological process
Evidence codes: IBA biological aspect of ancestor

The chemical reactions and pathways resulting in the formation of CDP, cytidine (5'-)diphosphate.

Genes annotated directly (1):
- ura6 (uridylate kinase ura6): involved in, IBA

Identifier: GO:0046705
Synonyms: CDP anabolism; CDP biosynthesis; CDP formation; CDP synthesis
Parent terms: is a pyrimidine ribonucleoside diphosphate biosynthetic process; is a pyrimidine ribonucleotide biosynthetic process; is a CDP metabolic process
